Organism: Rattus norvegicus
Source: Rat Genome Database, Mammalian Phenotype annotations

Genes whose perturbation gives this phenotype (1):
- Ctns (cystinosin, lysosomal cystine transporter): PMID:35695380

Phenotype: thyroid gland inflammation
local accumulation of fluid, plasma proteins, and leukocytes in the thyroid gland
Identifier: MP:0003504
Synonyms: thyroid inflammation; thyroiditis
Parent terms: is a increased inflammatory response; is a abnormal thyroid gland physiology
